Set: Immune defect due to absence of thymus
Species: Homo sapiens
Database: Enrichr library Rare Diseases AutoRIF ARCHS4 Predictions
Set type: genes associated with a disease
Resource: https://amp.pharm.mssm.edu/geneshot/

Genes (200):
SERPIND1, DHX58, PIK3AP1, CYP2C8, C2, NINJ1, BAAT, HPX, CYP27A1, SLC22A7, PLG, OASL, MTND4P20, PON1, SQOR, MST1, PFKFB3, CTSZ, MST1P2, EPOP, ALB, CFH, CFHR2, EHD1, SPHK1,
FTCD, CD68, SERPINF2, SERPINC1, UGT2B10, ANGPTL3, F11, SRC, C4BPA, MMP19, C6, FGA, ADORA2A, FCAMR, G6PC1, HRG, TNIP1, SIGLEC1, A2M, CFI, IL27, APOM, C9, C3P1, PCK2,
DPYS, TDO2, BHMT2, HGD, RP4-608O15.3, CYP2E1, C8A, CPB2, HAO2, FLVCR2, AMPD3, ITIH4, FMO5, SLC38A3, AHSG, SERPINA11, ASGR2, HSD17B6, SERPINA1, APOC4-APOC2, APOA5, ITIH1, CFHR4, GYS2, CYP2C9,
AFM, C5, OTC, AKR1C4, MSC, MBL2, TNFAIP2, UROC1, RELB, CYP2D6, HPR, ORM1, GLYCTK, ABCB4, SLC15A3, ACSM5, ZC3H12A, FCGRT, SLAMF7, A1CF, FMO3, CFHR5, APOC3, TICAM1, HP,
MAT1A, F2, MAN2B1, C4B, GPR84, GCKR, C4A, SEC16B, ATF5, ORM2, HAO1, C1QA, NIPAL4, PAH, SLCO1B1, MLXIPL, ITIH2, FGB, PLAUR, CYP8B1, APOC1, F13B, PROC, CCR5, AGXT,
ADH6, SEPHS2, NR1I2, LILRB4, BCL3, LAP3, CYP4F2, SAA4, XXBAC-BPG116M5.17, OGFR, GRN, TMPRSS6, IL15RA, SOCS3, SOCS1, HPD, ALDH4A1, IL1RN, ITIH3, SLC25A47, C3, PRODH2, PLGLB2, ANG, ICAM1,
HPN, SDS, APOC2, NFKBIE, C8B, NR1H4, TMEM176A, HNF4A, ADH1A, APOH, CD274, SLAMF1, FGL1, GPR132, UGT2B4, KNG1, TM4SF5, CFHR3, TRAF1, F7, RP5-966M1.6, AGT, F12, ABCG8, SLC22A1,
UGT1A4, ARG1, F9, F5, FGG, HGFAC, CFHR1, GJB1, TF, CFB, AMBP, ASGR1, SERPINA4, C1QC, UGT2B7, LRG1, CYP4A11, SERPINA7, INHBC, SELENOP, RNF19B, VTN, NFKB2, ACOD1, SLC2A2
